Organism: Homo sapiens
Source: Probes & Drugs

Targets (6):
- GABRA1 (gamma-aminobutyric acid type A receptor subunit alpha1): biochemical pActivity 4.66
- GABRA2 (gamma-aminobutyric acid type A receptor subunit alpha2): biochemical pActivity 4.66
- GABRA3 (gamma-aminobutyric acid type A receptor subunit alpha3): biochemical pActivity 4.66
- GABRB1 (gamma-aminobutyric acid type A receptor subunit beta1): biochemical pActivity 4.66
- GABRG2 (gamma-aminobutyric acid type A receptor subunit gamma2): biochemical pActivity 4.66
- GABRA4 (gamma-aminobutyric acid type A receptor subunit alpha4): biochemical pActivity 4.66

Compound: PD158987
